Term: osteosarcoma cell
Species: Homo sapiens
Database: TISSUES (Jensen lab), knowledge channel; confidence from 1 to 5
Description: A cell of a sarcoma derived from bone or containing bone tissue.
Identifier: BTO:0000970
Parent terms: is a bone cancer cell; is a sarcoma cell
Aspect: BrendaTissueOBO

Genes annotated directly: confidence 4, UniProtKB-RC (45):
- AARS1 (alanyl-tRNA synthetase 1)
- ACTR1A (actin related protein 1A)
- ALPL (alkaline phosphatase, biomineralization associated)
- ANXA2 (annexin A2)
- APOBEC1 (apolipoprotein B mRNA editing enzyme catalytic subunit 1)
- ATP5F1C (ATP synthase F1 subunit gamma)
- BBS9 (Bardet-Biedl syndrome 9)
- CALM1 (calmodulin 1)
- CALM2 (calmodulin 2)
- CALM3 (calmodulin 3)
- CCL7 (C-C motif chemokine ligand 7)
- CCL8 (C-C motif chemokine ligand 8)
- CCT7 (chaperonin containing TCP1 subunit 7)
- CDH11 (cadherin 11)
- CXCL6 (C-X-C motif chemokine ligand 6)
- DNAJC2 (DnaJ heat shock protein family (Hsp40) member C2)
- GOSR2 (golgi SNAP receptor complex member 2)
- HDLBP (high density lipoprotein binding protein)
- HOXB5 (homeobox B5)
- IGFBP4 (insulin like growth factor binding protein 4)
- IGFBP5 (insulin like growth factor binding protein 5)
- IGFBP6 (insulin like growth factor binding protein 6)
- LIN7C (lin-7 cell polarity scaffold C)
- MCM3 (minichromosome maintenance complex component 3)
- MKLN1 (muskelin 1)
- NR1H2 (nuclear receptor subfamily 1 group H member 2)
- NR3C1 (nuclear receptor subfamily 3 group C member 1)
- NTRK1 (neurotrophic receptor tyrosine kinase 1)
- PDCD6IP (programmed cell death 6 interacting protein)
- PRPS2 (phosphoribosyl pyrophosphate synthetase 2)
- PTK2 (protein tyrosine kinase 2)
- RAPH1 (Ras association (RalGDS/AF-6) and pleckstrin homology domains 1)
- RB1CC1 (RB1 inducible coiled-coil 1)
- RBMX (RNA binding motif protein X-linked)
- RPP30 (ribonuclease P/MRP subunit p30)
- SERPINB3 (serpin family B member 3)
- SERPINB4 (serpin family B member 4)
- SP7 (Sp7 transcription factor)
- STC2 (stanniocalcin 2)
- TGM3 (transglutaminase 3)
- TPM3 (tropomyosin 3)
- TPR (translocated promoter region, nuclear basket protein)
- TSPAN31 (tetraspanin 31)
- TXN2 (thioredoxin 2)
- VIM (vimentin)
